# molecular function

Organism: Mus musculus
Source: miEAA, miRPathDB GO Molecular function mature

microRNAs (24):
- mmu-miR-378b
- mmu-miR-466o-5p
- mmu-miR-5122
- mmu-miR-713
- mmu-miR-1191b-3p
- mmu-miR-700-3p
- mmu-miR-133b-3p
- mmu-miR-369-5p
- mmu-miR-1894-3p
- mmu-miR-466b-5p
- mmu-miR-710
- mmu-miR-682
- mmu-miR-1905
- mmu-miR-9768-3p
- mmu-miR-206-3p
- mmu-miR-463-3p
- mmu-miR-151-5p
- mmu-miR-466c-5p
- mmu-miR-1960
- mmu-miR-1a-3p
- mmu-miR-7085-3p
- mmu-miR-100-3p
- mmu-miR-1224-5p
- mmu-miR-151-3p
